Skeletal Dysplasia And Progressive Central Nervous System Degeneration, Lethal
Rattus norvegicus, Rat Genome Database disease ontology annotations

Identifier: DOID:9004825
Parent terms: is a bone development disease; is a central nervous system disease; is a Nerve Degeneration
Evidence codes: ISO sequence orthology

Genes annotated directly (1):
- Trpv4 (transient receptor potential cation channel, subfamily V, member 4): ISO from ClinVar PMID:20425821
